GO term: plasma membrane tubulation
Species: Caenorhabditis elegans
Database: Gene Ontology annotations
Description: A membrane tubulation process occurring in a plasma membrane.
Identifier: GO:0097320
Parent terms: is a plasma membrane organization
Aspect: biological process
Evidence codes: IBA biological aspect of ancestor

Genes annotated directly: involved in, IBA (4):
- toca-2 (Transducer of Cdc42-dependent actin assembly protein 2 homolog)
- sdpn-1 (SH3 domain-containing protein)
- toca-1 (Transducer of Cdc42-dependent actin assembly protein 1 homolog)
- lst-4 (PX domain-containing protein;Sorting nexin lst-4)
